# megalencephalic leukoencephalopathy with subcortical cysts 3

Organism: Homo sapiens
Source: GenCC gene-disease validity submissions

Genes (1):
- GPRC5B (G protein-coupled receptor class C group 5 member B): limited (autosomal dominant, Ambry Genetics); strong (autosomal dominant, PanelApp Australia) PMID:37143309

Identifier: MONDO:0957533
